ABI3BP (Homo sapiens): relations recorded in curated interaction databases

ABI3BP interacts with ABI3 (BioGRID/HPRD) [PMID 11501947]; CBX1 (IntAct/BioGRID) [PMID 21988832]; FZD5 (IntAct/BioGRID) [PMID 21988832]; GOT1 (IntAct/BioGRID) [PMID 21988832]; GRB2 (IntAct/BioGRID) [PMID 20936779]; GRK5 (BioGRID) [PMID 22952844]; MBNL1 (IntAct/BioGRID) [PMID 21988832]; SPDL1 (BioGRID) [PMID 30258100]; TFG (BioGRID) [PMID 26496610].